PMC7755285 F11
Homo sapiens, Enrichr library PFOCR Pathways 2023

Study: PMC7755285
Set type: genes read from a pathway figure of a published paper
Resource: https://pfocr.wikipathways.org/

Genes (45):
DUSP2, GNG4, EFNA3, MAP2K3, F11R, CDKN1A, LIMK2, CLDN4, DGKQ, FZD7, SGK1, EPB41L4B, SESN2, MAPK13, RPS6KA1, FZD10, ACTN1, ACTN4, LPCAT3, CLDN1, LPIN3, FOXO3, BMP4, PPP2R1B, CDH1,
SLC3A2, GADD45B, MYH14, ATP6V1B1, MTOR, HSPA2, SMAD7, MAK, UNC5B, CTNNBIP1, PLCG2, KLF4, BAMBI, MAP3K6, MAPKAPK3, ALOX12, SSH3, PLA2G2F, EPHA1, WNT10A
